Organism: Gallus gallus
Source: Gene Ontology annotations
Aspect: biological process
Evidence codes: IEA electronic annotation

Genes annotated directly (1):
- ACVR1C (activin A receptor type 1C): involved in, IEA

GO term: negative regulation of chorionic trophoblast cell proliferation
Any process that stops, prevents or reduces the frequency, rate or extent of chorionic trophoblast cell proliferation.
Identifier: GO:1901383
Synonyms: down regulation of chorionic trophoblast cell proliferation; down-regulation of chorionic trophoblast cell proliferation; downregulation of chorionic trophoblast cell proliferation
Parent terms: is a negative regulation of cell population proliferation; is a regulation of chorionic trophoblast cell proliferation
Regulates: negatively regulates chorionic trophoblast cell proliferation
